microRNA set: alveolar lamellar body membrane (GO:0097233)
Species: Homo sapiens
Database: miEAA, GO Annotations indirect mature

microRNAs (13):
hsa-miR-20a-5p, hsa-miR-26b-5p, hsa-miR-335-5p, hsa-miR-369-3p, hsa-miR-374a-5p, hsa-miR-374b-5p, hsa-miR-409-5p, hsa-miR-4796-5p, hsa-miR-5692b, hsa-miR-5692c, hsa-miR-6771-3p, hsa-miR-92a-3p, hsa-miR-92b-3p
